PID_INTEGRIN_A9B1_PATHWAY
Rattus norvegicus, MSigDB C2, Enrichment Map gene sets

Note: members projected from human orthologs

Genes (23):
Adam12, Adam15, Adam2, Adam8, Bcar1, Csf2, F13a1, Fn1, Itga9, Itgb1, Kcnj15, Nos2, Paox, Pxn, Rac1, Sat1, Spp1, Src, Tgm2, Vcam1, Vegfa, Vegfc, Vegfd
